Organism: Homo sapiens
Source: Gene Ontology annotations
Aspect: biological process
Evidence codes: IBA biological aspect of ancestor; IDA direct assay; IEA electronic annotation; IMP mutant phenotype; ISS sequence or structural similarity

Genes annotated directly (8):
- SLC1A5 (solute carrier family 1 member 5): involved in, IDA PMID:29872227
- SLC38A1 (solute carrier family 38 member 1): involved in, IBA
- SLC38A2 (solute carrier family 38 member 2): involved in, ISS; IBA; IEA
- SLC38A3 (solute carrier family 38 member 3): involved in, IDA PMID:10823827; IBA; IEA
- SLC38A5 (solute carrier family 38 member 5): involved in, IMP PMID:11243884; ISS; IBA
- SLC38A6 (solute carrier family 38 member 6): involved in, IBA
- SLC38A7 (solute carrier family 38 member 7): involved in, IDA PMID:28416685; ISS; IEA
- SLC38A9 (solute carrier family 38 member 9): involved in, IDA PMID:25561175; IDA PMID:31295473

GO term: L-glutamine transport
The directed movement of glutamine, 2-amino-4-carbamoylbutanoic acid, into, out of or within a cell, or between cells, by means of some agent such as a transporter or pore.
Identifier: GO:0006868
Parent terms: is a neutral amino acid transport; is a L-amino acid transport
Child terms with annotated genes: L-glutamine secretion (2); L-glutamine import across plasma membrane (5)
